Organism: Homo sapiens
Source: Harmonizome dataset TISSUES Experimental Tissue Protein Expression Evidence Scores
Set type: tissue
Association: protein-tissue associations by integrating evidence from experimental studies
Measurement: association by data aggregation

Genes (471):
ITGB2, IL23A, SERINC1, SRSF2, ENG, TCF7, CIRBP, IGHG1, HNRNPH1, DEPP1, NXF1, LCK, SRSF5, HNRNPK, SEPTIN9, HSPA8, HSP90AA1, SEPTIN6, CCND3, CD4, GRN, NDRG1, DGKA, CS, EIF3L,
HSPA1A, MAT2A, UBC, KRT5, MAN2B1, VIM, POLDIP3, ACTB, CLK1, CSDE1, DDX5, PBXIP1, ATP5F1A, LCP1, EIF4A2, AKAP8L, GPNMB, PRKCSH, TUBB, TKT, GRAP2, CD8A, TXNIP, EIF3C, NONO,
SH2D3C, B2M, RBMX, ZNF207, TUBA1B, QARS, EEF1A1, STMN1, SLC2A3, ADGRE5, VAMP1, SATB1, APLP2, MCM7, ENO1, CD164, HMGA1, CD1E, CD1B, CD1A, CORO1A, XRCC6, CD74, EIF4B, PARP10,
RRM2, MCM5, LBH, PKM, LAMP2, EVL, EIF4A1, WSB1, SEPTIN2, PTPRC, RNF4, C1S, PRKAR1A, SYTL1, SNORA29, PTPN7, TRO, SEPTIN7, AQP1, HLA-C, LUC7L3, MARCHF5, DDX39B, LASP1, AP2M1,
MGAT1, SHMT2, MVP, SREBF1, EHD1, KIF22, TNFRSF1A, MOV10, MAEA, MDM4, RBM14, DDX23, NCKAP1L, GPI, CAP1, SRSF1, ANKZF1, EIF4G2, SLC3A2, FGD3, ARPP21, CENPT, P4HB, TPP1, RNF10,
YME1L1, SURF4, LDHA, CD6, CDK5RAP3, HMGB1, RBM4, RBM5, CSE1L, SDCBP, TARDBP, NARF, GANAB, FN1, NT5C2, HNRNPUL1, PLS3, MED24, CD5, SHC1, REPIN1, VCP, ARHGAP9, WBP2, RPL9,
AZIN1, ELOVL5, ELOVL4, DBNL, EEF1G, EWSR1, GTF3C5, RPL4, TROAP, CAPN1, HLA-B, HLA-A, RSRP1, TPT1, GDI2, GDI1, BZW1, CALCOCO1, HNRNPF, HNRNPA1, USP11, FXR1, PPIA, DNTT, RRM1,
HNRNPDL, RELA, NCOA4, TMSB4X, STK26, OS9, PGK1, NPIPB3, WDR1, WDR6, ABI1, TMBIM6, DHX15, UBE2D3, PRSS16, TRAF3IP3, RAG2, RAG1, REC8, VAT1, SKAP2, CSNK1A1, CDCA7L, IGHV1-69, LMBR1L,
STAT6, SND1, BRD2, PPP2R1A, PIK3IP1, GSDMD, RACK1, RAP1B, CUX1, FKBP5, HDAC7, SAFB, PI4KAP2, PCNA, LEF1, HSP90AB1, SF3A1, AQP3, RPS8, RPS9, ARHGDIB, RPS5, SLC8B1, RPS6, USP48,
SLC25A5, RPL10A, MCM2, MAPRE2, RPL41, CDH3, QRICH1, IKBKE, ACTG1, RPS15A, MAN2C1, DDX41, EPC1, RPL22, RPL27, UGP2, ATXN7L3, PLXDC1, HBG2, AKT2, RPL24, SERP1, STMN3, CD1C, TMSB4XP8,
RPS16, RPS11, RPS13, SH3TC1, PPP2R5D, RANBP6, ADGRG1, SLAMF1, FAU, HNRNPA2B1, NARS1, ATP6AP1, FAM170A, RPS15, RPS19, CD46, RPS26P6, CDK2, KCNAB2, RPL10, ITK, RPL11, SMARCA5, RPL13, RPL19,
TOP3A, PLEKHA7, RPS18, RTCB, EEF2, RPL36A, MCM3, COASY, DDX3X, DDX3Y, CD99, RPS27A, TAF15, NDUFV1, SARAF, ALDH4A1, SELL, YARS1, FCMR, TXNRD1, ARL8B, TRMT1, ARHGDIA, MARS1, TMA7,
SPARCL1, SRSF3, NUCB1, GJA1, RPL28, SLC35A2, METTL3, ELF1, IL16, SEPTIN1, IFI16, LAIR1, OAZ1, RPL8, ITM2C, MCAM, PRKD2, VPS52, NOP53, HNRNPC, HNRNPU, RPS24, RPS25, RPS23, RPS21,
RPS28, RPS29, SNX32, SLC29A1, HSPA1B, IRAG2, ACADVL, KRT17, ARHGAP45, KPNA2, ACTR1A, TMSB10, TRIM29, NAP1L1, H2AZ1, CCM2, CTNNA1, ITGAL, PSAP, IGFBP5, SRRM2, PRKACB, H3-5, LRRC41, RPS26,
HCLS1, MMS19, EZR, SLA, LGMN, STOM, MOB4, NFYC, SH2D1A, CYFIP2, XRCC5, LPCAT3, SEC61A1, TAP1, GHITM, RPL17P9, RPL18A, ATP7A, CDC42EP4, INTS11, CD247, DDX24, FOS, LTA4H, SOD2,
ANP32E, ANP32B, BUB1, OGT, IGF2, ITGB7, RGS1, TRBC1, TRBC2, BCL2L12, SLC38A2, UBA52, HSPD1, IP6K2, CALM3, RAD21, MCM6, ZNF616, RPL39, RPL34, RPL35, RPL32, RPL30, TRA2B, MYD88,
SHISA5, RAB20, H2BC21, TPX2, ACTR3, EIF1, SINHCAF, RPS3A, KIF23, EFTUD2, UNC45A, RBM3, EPHX2, RPLP2, RPLP1, RPLP0, NUP210L, OSBPL5, MARCHF6, ATG13, PNISR, HP1BP3, TGFBI, LITAF, CCT8,
CCT7, CTNNB1, LBR, RPL27A, RAF1, AGFG2, PTCD3, PTPN6, TGM2, ANXA6, RAB7A, DCAF11, POLM, COPB1, COPB2, PTPN1, MSL3, SUPT7L, UBB, DAZAP2, OGA, TFDP2, EIF3D, ADA2, ABCD3,
SNX17, CD37, MYL6, MPP1, PRPS1, ZAP70, CORO7, RPL37A, HLA-DRB1, PTK7, BSDC1, RPL37, TSC2, RHOA, TRAF2, PODN, TMED10, RBFOX2, TOMM20, SNRNP70, NOP56

Set: thymus
A glandular structure of largely lymphoid tissue that functions especially in the development of the body's immune system, is present in the young of most vertebrates typically in the upper anterior chest or at the base of the neck, and tends to atrophy in the adult. (BRENDA Tissue and Enzyme Source Ontology, BTO_0001374)
